Organism: Homo sapiens
Source: Harmonizome dataset DisGeNET Gene-Disease Associations
Set type: disease
Association: gene-disease associations curated from genetic association studies
Measurement: genetic association by data aggregation from genome-wide association and other genetic association studies

Genes (19):
- RETN (resistin)
- SLAMF1 (signaling lymphocytic activation molecule family member 1)
- MBL2 (mannose binding lectin 2)
- KRAS (KRas proto-oncogene, GTPase)
- GSTM1 (glutathione S-transferase mu 1)
- IL1RN (interleukin 1 receptor antagonist)
- ERG (ETS transcription factor ERG)
- ADIPOQ (adiponectin, C1Q and collagen domain containing)
- TP53 (tumor protein p53)
- CCND1 (cyclin D1)
- TMPRSS2 (transmembrane serine protease 2)
- BTBD8 (BTB domain containing 8)
- IL10 (interleukin 10)
- MYCN (MYCN proto-oncogene, bHLH transcription factor)
- ALB (albumin)
- IFNG (interferon gamma)
- TIMP1 (TIMP metallopeptidase inhibitor 1)
- GNAS (GNAS complex locus)
- HLA-B (major histocompatibility complex, class I, B)

Set: Group B Streptococcal Pneumonia
Link: https://www.disgenet.org/browser/0/1/0/C0348801
